fructose 2,6-bisphosphate metabolic process
Candida albicans SC5314, Gene Ontology annotations

The chemical reactions and pathways involving fructose 2,6-bisphosphate. The D enantiomer is an important regulator of the glycolytic and gluconeogenic pathways. It inhibits fructose 1,6-bisphosphatase and activates phosphofructokinase.

Identifier: GO:0006003
Synonyms: fructose 2,6-bisphosphate metabolism
Parent terms: is a organophosphate metabolic process; is a carbohydrate derivative metabolic process
Aspect: biological process
Evidence codes: IBA biological aspect of ancestor; IEA electronic annotation

Genes annotated directly (4):
- CAALFM_C102320CA (bifunctional fructose-2,6-bisphosphate 2-phosphatase/6-phosphofructo-2-kinase): acts upstream of or within, IEA | involved in, IBA
- CAALFM_C111080WA (6-phosphofructo-2-kinase): involved in, IBA
- CAALFM_CR08550WA (fructose-2,6-bisphosphatase): acts upstream of or within, IEA | involved in, IBA
- PFK26 (Pfk26p): involved in, IBA
